Gene set: MP_ABNORMAL_GLUCOSE_TOLERANCE
Species: Mus musculus
Database: MSigDB 2026.2.Mm, Mammalian Phenotype Ontology
Description: deviation from the normal response to oral consumption or intravenous injection of specified amounts of glucose; measured by determining whole blood or plasma sugar level in a fasting state before and after taking glucose at specified intervals
Exact source: MP:0005291

Members (778):
2010003K11Rik 2210408I21Rik 4833411C07Rik 4933402J07Rik a Aak1 Aasdhppt Abcc5 Abcc8 Abcc9 Abcd3 Abcg2 Abhd11 Abhd14a Abhd15 Abhd17a Abhd6 Acadvl Acbd5 Acot11 Acot12 Acot13 Acox3 Acoxl Acsm3
Actb Actmap Adcy1 Adcyap1r1 Adgra1 Adig Adipoq Adipor1 Adipor2 Adra1b Adra2a Afap1l2 Afmid Agl Agpat2 Ahsg Akap13 Akap5 Akt1 Akt2 Aldh1b1 Alkal2 Alms1 Alx3 Anapc7
Angptl2 Ank2 Ano5 Ap2a1 Ap4e1 Apbb2 Apmap Apoc4 Apoe Apol6 Appl1 Aqp1 Arfgap3 Arfgef3 Arhgap17 Arnt2 Arv1 Atf4 Atm Atp13a3 Atp1a3 Atp5if1 Atp5po Atp8b1 Baat
Bad Baiap2l1 Bbs10 Bbs5 Bcat2 Becn2 Bltp1 Bmal1 Bmp10 Bnip3 Bola2 Bpifc Brcc3dc Brd2 Bscl2 Bub1b C1ql4 C1qtnf1 C1qtnf5 C1qtnf7 C2cd5 Cabp5 Cacna1b Cacna1c Cacna1d
Cacna1e Cacna2d1 Cacnb2 Cadps2 Camkk2 Capn11 Cartpt Cavin1 Cbl Ccar2 Ccdc116 Ccdc25 Ccdc28b Ccdc80 Ccdc92 Ccl2 Ccl26 Ccnd2 Ccr9 Cd38 Cdc20 Ceacam2 Cebpa Celf4 Cep128
Cep19 Cers6 Ces1d Ces2a Chd7 Chd8 Chgb Chmp3 Chrm3 Cibar1 Cidec Cisd2 Clcnkb Clock Cnksr2 Cnot3 Col14a1 Col1a1 Col4a5 Col5a3 Col6a1 Col6a3 Commd9 Cops7a Coq8b
Cox4i2 Cpap Cpd Cpe Crbn Creb3 Crebbp Crispld2 Crtc1 Cs Csmd1 Cspg4 Ctbs Ctdspl Ctif Cxcl14 Cxcr2 Cyb5r4 Cyp11b1 Cyp17a1 Cyp19a1 Cyp27a1 Cyp7b1 D630045J12Rik Dact3
Dcun1d3 Ddi2 Ddit3 Ddit4l Dennd5b Depdc5 Dgat1 Dgcr2 Dhtkd1 Dhx29 Dis3 Dnajc30 Dok1 Dpm2 Dpp4 Dpp8 Dpp9 Drgx Dspp Dtx4 Duoxa2 Dus1l Dync1h1 Dynll2 E2f1
Ebf2 Eef2kmt Eepd1 Efr3b Egfem1 Ehf Ehmt2 Eif2ak3 Eif4g2 Elovl6 Emc10 Emsy Enho Eno3 Epb41l1 Epm2a Epm2aip1 Eprs1 Ero1b Esr1 Exoc3l2 F2rl1 Fabp5 Fads1 Fam131a
Fam13a Fam163a Fam3b Farsa Fastk Fbn2 Fbxl9 Fbxo30 Fcor Fem1b Ffar1 Ffar2 Ffar3 Ffar4 Fgb Fgf21 Fgf23 Fgl1 Fhip2a Fkbp1b Flywch2 Fnip1 Foxa1 Foxd2 Foxk2
Foxo3 Foxo6 Fstl1 Fstl3 Fto Fzd3 G0s2 Gad2 Gal3st1 Gast Gatm Gbe1 Gcg Gcgr Gck Gckr Gdf3 Gdi2 Gem Gfral Ggps1 Gh Ghrh Ghrl Gimap6
Gipr Glb1l2 Glis3 Glp1r Gm16364 Gm26330 Gnao1 Gnas Gnl1 Golga3 Gpat3 Gpbar1 Gpbp1 Gper1 Gpr101 Gpr15 Gpr21 Gpr26 Gpr27 Gpr45 Gpr82 Gpr83 Gprc6a Gpx3 Gramd2b
Grb14 Grik4 Grm3 Gsk3a Gsta4 Gt(ROSA)26Sor Gucy2c Gys2 H1f8 Hbs1l Hdc Herc1 Herpud1 Hint2 Hipk3 Hkdc1 Hmga1 Hmgcr Hmgn3 Hmgn5 Hnf1b Hnf4a Hnrnpc Hpca Hsd11b1
Htr2c Hyal6 Hycc1 Iapp Ide Ift88 Igf2bp2 Igfbp4 Igsf8 Il10ra Il11 Il12b Il15 Il1r1 Il2ra Il6 Ildr2 Ilrun Ing5 Inmt Inpp5k Inppl1 Ins2 Insig1 Insl5
Insm2 Insr Ip6k1 Iqcf1 Iqsec3 Irak3 Irgm1 Irs1 Irs2 Irs4 Irx3 Ism1 Itpr1 Itprid2 Jade3 Jmjd8 Kat2b Kcnb1 Kcnh6 Kcnj11 Kif16b Kifap3 Kl Klf15 Klhl32
Kmt2b Kmt2d Knl1 Krt8 Krtcap2 Lactb Lcmt1 Lcn2 Lcorl Ldlr Lep Lepr Leprot Letmd1 Lgals12 Lmna Lmod3 Lncenc1 Lnpep Lonrf2 Loricrin Lpar1 Lpin1 Lrp5 Lrp6
Lrrc15 Lrrn3 Lyar Lztfl1 Mafa Mapk13 Mapk8 Mapkbp1 Marchf2 Marchf6 Mark2 Mark3 Mbd5 Mboat4 Mc4r Me1 Meis3 Mettl18 Mettl6 Mgat4a Mgll Mgme1 Mir10b Mir129-2 Mir184
Mir485 Mir92b Mmaa Mmgt2 Mogat2 Mpc2 Mpdz Mpp2 Mpv17l Mpzl3 Mrap2 Mss51 Mstn mt-Tl1 Mtfmt Mtmr3 Mtmr6 Mtnr1b Myo3a Myrip Naa10 Nacc1 Nampt Nbr1 Ncoa3
Ncoa5 Nedd4 Neurog3 Nfat5 Ninj2 Nisch Nln Nnt Noct Nos2 Nos3 Notch3 Npy1r Npy6r Nr1h4 Nr2c2 Nrxn1 Nsun2 Nt5c1b Nucks1 Ociad1 Odad3 Oma1 Onecut1 Oprm1
Or12d17 Or2y1g Or4m1 Osbpl11 Osmr Otp Otud3 P2ry14 Pald1 Palm Pam Pard6a Pask Pax5 Pax6 Pbx1 Pcbd1 Pcdh8 Pclaf Pcm1 Pcsk1 Pcsk1n Pcsk2 Pdk4 Pdlim4
Pdp1 Pdpk1 Pdpr Pdx1 Pdzd2 Peli1 Per2 Pfkm Pfn1 Pgbd5 Pgr Phf8 Phox2a Phpt1 Pigc Pik3c2g Pik3ca Pik3r1 Pla2g1b Pla2g4a Plaat3 Plekha1 Plin1 Plin5 Plscr3
Pm20d1 Pnliprp1 Pnmt Pnpla2 Pole2 Polr2f Pomc Popdc1 Ppa1 Ppara Ppard Pparg Ppargc1a Ppm1d Ppm1l Ppp1r3a Ppp1r3b Ppp1r3c Ppp4r3b Prdm14 Prdm4 Prdm8 Prdx3 Prdx5 Prex2
Prg4 Prkaa2 Prkab1 Prkab2 Prkag2 Prkar2b Prkcd Prkd3 Prlh Prlr Prmt9 Prss35 Pskh1 Pstpip2 Ptcd1 Ptpn1 Ptpn11 Ptprd Ptprn Ptprn2 Pwwp2b Pycr1 Pyy Rab11a Rab11fip3
Rabgap1 Rabl2 Ranbp2 Ranbp3l Rapgef3 Rarres2 Rasgrf1 Rbl1 Rbm4 Rbm4b Rbms1 Rbpj Rcan2 Reg3b Rel Reln Retn Retnla Retnlb Rfx6 Rgs10 Rgs7 Rims2 Rmi1 Rnaset2b
Rnf10 Rnf123 Rnf34 Robo4 Rock2 Rph3al Rpl13a Rps6 Rps6ka3 Rps6kb1 Rtbdn Rufy2 Samd1 Sars1 Scd1 Scg3 Scn2b Scn3a Scn4a Scube3 Scyl1 Sdc1 Sdc3 Sec24d Sec61a1
Septin5 Serinc2 Serp1 Serpina3c Sertad1 Sertad2 Sesn2 Setx Sgms1 Sgms2 Sh2b1 Sidt2 Sik2 Sik3 Sirpa Sirt1 Sirt6 Slc12a5 Slc13a5 Slc16a13 Slc17a5 Slc17a9 Slc19a2 Slc1a4 Slc20a2
Slc25a18 Slc25a4 Slc26a2 Slc27a5 Slc29a1 Slc2a13 Slc2a2 Slc2a4 Slc30a7 Slc30a8 Slc5a1 Slc5a2 Slc6a2 Slc6a8 Slitrk1 Sln Slurp1 Slx4 Snap25 Sncb Snhg14 Socs2 Socs3 Socs7 Sorbs1
Sord Sox4 Spag7 Spice1 Spp1 Sqstm1 Sra1 Sri Sstr5 St3gal5 Steap3 Steap4 Stim1 Stmn4 Stra6 Stx16 Stx4a Stxbp1 Stxbp3 Sulf2 Surf4 Swt1 Syce1 Sytl4 Tanc2
Tars3 Tbc1d22b Tbc1d4 Tbccd1 Tcf7l2 Tead1 Ten1 Terf2ip Tg Tgfb1 Tgfb1i1 Tgm2 Tgm6 Thra Tigd3 Tle4 Tlk1 Tlr2 Tlr4 Tmem116 Tmem273 Tmem87a Tmprss2 Tpo Traj18
Trappc9 Trex1 Trib1 Trim25 Trio Trmt2a Trp53inp1 Trpm1 Tspan12 Ttc12 Ttc38 Ttll10 Tuft1 Tulp3 Txnip Tyk2 Ube4a Ubr7 Ucn3 Ucp3 Unc13a Uox Urm1 Ush1c Usp12
Usp20 Usp30 Vac14 Vamp4 Vapb Vdac1 Vdr Vipr1 Vps13b Wdfy2 Wdr11 Wdr13 Wdr45 Wdr6 Wfs1 Xaf1 Zbtb20 Zbtb21 Zbtb22 Zeb1 Zer1 Zfp217 Zfp251 Zfp422 Zfp462
Zfp467 Zfp664 Zfp787
